Gene list: actin binding (GO:0003779)
Species: Caenorhabditis elegans
Database: WormEnrichr library Coexpression Predicted GO Molecular Function 2018
Set type: genes predicted for the term from their co-expression with genes already linked to it

Genes (152):
kin-2 mbl-1 twk-8 ptb-1 madd-2 inx-12 vha-13 mrp-1 nhr-3 unc-82 tnt-3 cpna-1 soc-2 inx-10 fut-8 mup-2 unc-53 inx-5 ptp-3 catp-1 rrc-1 mca-2 tax-6 tub-2 zyx-1
sem-4 par-1 plpr-1 jmjd-3.1 elt-3 F35H10.10 ceh-48 ccb-1 kin-20 egl-15 tps-1 bar-1 atgp-1 tag-343 cnb-1 aex-3 hbl-1 lin-1 pac-1 klc-2 osg-1 eat-17 ketn-1 kgb-1 daf-19
lin-18 hda-4 efn-2 yap-1 unc-14 gid-2 blmp-1 kin-36 grdn-1 slo-1 twk-11 nsy-4 zfp-1 acr-8 rhgf-2 unc-97 F13D11.4 twk-31 fos-1 csnk-1 pan-1 egl-30 nhx-4 ttyh-1 unc-16
nep-2 saeg-1 mig-10 egl-44 gsa-1 plc-1 clip-1 exc-7 unc-96 F11E6.8 F54D1.6 rga-2 pitp-1 set-30 dlk-1 atf-2 snf-1 stn-1 cdk-14 dep-1 mlk-1 hif-1 rgl-1 alg-1 ZC190.4
ark-1 cest-16 vha-12 lin-17 tmc-2 pmk-3 inx-13 syd-1 gar-3 F43B10.1 egl-19 unc-89 pat-4 dlg-1 dyn-1 zfh-2 sma-9 klp-3 syg-2 vhp-1 dnbp-1 B0198.3 syd-9 vab-10 unc-15
tsp-14 F47G4.4 inx-1 tpa-1 nhl-1 myo-3 unc-94 his-71 rpm-1 unc-68 ttx-1 che-3 kin-29 unc-43 twk-18 rfip-1 camt-1 ldb-1 nhr-43 unc-115 eps-8 sup-12 asd-2 unc-36 unc-73
elp-1 peb-1
